beta-Ecdysone
Homo sapiens, DSigDB

Evidence: text mining of abstracts

Genes named with it (9):
- USP17L2 (ubiquitin specific peptidase 17 like family member 2): PMID 21374716, 19897013, 23203537, 21625546, 20044931, 24872508
- PRDX2 (peroxiredoxin 2): PMID 20363237, 24692553, 24692553, 23850472, 24517229
- NR5A2 (nuclear receptor subfamily 5 group A member 2): PMID 20002221, 24247008, 20825506, 21145504, 21978772, 21671917
- INS (insulin): PMID 24809046, 21613324, 21288489, 21673327, 20197069, 22797937
- PHETA1 (PH domain containing endocytic trafficking adaptor 1): PMID 23811219, 23811219, 23811219, 20430856, 20430856
- PRRT2 (proline rich transmembrane protein 2): PMID 20193735, 21625546, 23136906, 24692553, 23850472
- CASP3 (caspase 3): PMID 20193735, 21971017, 24480536, 20872795, 23239983
- CYGB (cytoglobin): PMID 22574182, 22465741, 21145504, 23007959, 20932968, 22525676
- CYP2B6 (cytochrome P450 family 2 subfamily B member 6): PMID 20041961, 20482650, 22574182, 24324583, 22687472, 25017052
